Organism: Homo sapiens
Source: MSigDB 2026.2.Hs, GO biological process

Members (384):
ARNT, SMARCC2, HSPA1A, BRD1, DLK1, GPR55, CARTPT, PNP, MIR21, TNFSF18, RC3H1, STAT5B, ACVR2A, ING5, MYC, IFNA2, TAOK3, ISG15, ADAM8, KISS1R, GPR137B, FAXDC2, ABL1, H4C2, PIK3R6,
OCSTAMP, ZBTB16, KLF13, RBM15, HSPA9, IFNB1, STAT5A, TNFSF11, OPA1, PPARGC1B, CLEC12A, PSMA5, ZNF683, SFRP1, CD46, CD27, ZFP36L2, BMP4, CLPTM1, PCID2, MIR223, PITHD1, RC3H2, HAX1, TLR4,
MTOR, CALCA, ACTL6B, HMGB1, PSMB8, PCK1, BRPF3, FCRL3, PSMA4, IL7, MDK, MIR30B, PRMT6, HOXA9, IL23A, RAB7B, ZMIZ1, H4C16, SOX13, NFAM1, PSMB2, NFKBIZ, DUSP18, IL17A, HLA-DRA,
H4C15, ID2, IRF4, IL2RG, ZBTB1, C1QC, SMARCC1, HLA-G, TSC22D1, SH3RF1, FOXN1, FCGR2B, H4C1, GLI3, APCS, ZFPM1, ZFP36, LEO1, CSF1, RUNX3, LOXL3, STAC2, MYSM1, SMARCD3, CD74,
TMEM176B, CD69, CTNNBIP1, EVI2B, IL13RA1, CCR2, NFKBID, KCNK18, KAT6A, TNFSF4, FBXW7, TESC, HSPA1B, IKZF3, GAS6, BRPF1, FOXP3, PSMB10, ETS1, XRCC6, SOCS5, LIF, CNOT4, BRD2, FANCA,
CIB1, ANKRD54, INPP5D, SOCS1, EEIG1, IL2RA, XBP1, AP3B1, KAT7, SOX12, MIR221, TGFBR2, CD2, TMEM176A, MEIS2, ACTB, PTPN2, TNF, SIGLEC15, AMBRA1, TMEM64, CD4, LILRB2, PURB, TLR3,
MIR486-1, TCF7, GATA3, ASCL2, CDC73, EIF6, KISS1, CR1, TOX, PSMB9, NLRP3, CORO1C, MIR222, PLA2G3, MIR145, LILRB4, GPR65, ACTL6A, ZNF675, GLUL, MIR125B1, TAL1, RARA, ZBTB7B, TMEM131L,
CCR1, BTK, HSF1, SMARCD2, NEDD9, LYN, SYK, ZC3H12A, CD86, H4C9, H4C13, BCL6, CCL19, TNFSF9, TYROBP, CCL3, GFI1B, LGALS1, L3MBTL1, TMEM178A, ZNF16, CDK6, VNN1, IL18, PSMA7,
PF4, FOXP1, TRAF6, SOX4, IL34, IL27, H4C4, MPL, RCOR1, PAF1, HOXA7, HCLS1, SMARCA2, FES, PSMA1, FSTL3, BRD7, HIF1A, LILRB1, SMAD7, RHOA, ACVR1B, CTR9, TM4SF19, TNFRSF11A,
PBRM1, FBN1, ERFE, IFNL1, H4C14, TLR9, PSMB4, SPI1, SART1, NKAP, HLA-DRB1, PPP3CA, IL2, SLAMF8, STAT1, PRDM16, H4C5, IL23R, RAG1, THPO, FOXJ1, TRIB1, SMARCD1, CBFB, LDB1,
DUSP10, TFE3, CTLA4, PSMA3, CEACAM1, PSMA6, SOD1, STAT3, BRD4, LAG3, INHBA, CAMK4, H4C3, IRF7, NOTCH2, RHOH, ATG7, CD80, MAPK14, H4C8, CRTAM, KAT5, IL12B, ADIPOQ, ARID1B,
ZC3H8, CASP8, PHF10, PSMA2, LILRB3, KAT6B, IL7R, PRMT1, CDKN2A, ZAP70, LEF1, IL17D, VSIR, PTN, MAFB, KAT2A, ZFP36L1, H4C6, IRF1, BGLAP, POU4F2, AXL, ARID2, SPINK5, CSF3,
DCSTAMP, GLI2, TBX21, IL5, IL4I1, ACIN1, IHH, JAK3, IL12RB1, ABCB10, SKIC8, QKI, HMGB2, METTL3, PRDM1, PRKCA, SMARCE1, METTL14, BATF, FOXO3, SCIN, IL2RB, MMP14, LGALS9, PSMB3,
GATA1, INHA, IFNG, RIPK1, HOXA5, HOXB8, KLHL25, ANXA1, DDRGK1, MTURN, MEAF6, IL4R, MALT1, PRELID1, TCTA, P4HTM, SMARCB1, PSG9, H4C12, NCKAP1L, HLA-B, TREM2, SHH, PRXL2A, JUNB,
PSMB1, MIMS2, TNFAIP6, PRKCZ, MYB, IL10, LRRC17, ARID1A, AGER, RASGRP1, PRKDC, LTF, CEBPB, MEIS1, IL4, TGFB1, SMARCA4, KDM1A, H4C11, RHEX, TESPA1, PTK2B, UBASH3B, IL36B, RUNX1,
MED1, SLC4A2, RPTOR, POU4F1, RAG2, FADD, MEF2C, GPR137, EP300

Gene list: GOBP_REGULATION_OF_HEMOPOIESIS
regulation of hemopoiesis
Exact source: GO:1903706
